# UAGCCUU

Organism: Arabidopsis thaliana
Source: miEAA, miRBase Seed family mature

microRNAs (1):
ath-miR4228-5p
